Cell type: Extra-embryonic ectodermal cell, Extra-embryonic ectoderm
Species: Mus musculus
Database: CellMarker 2.0
Papers: Molecular recording of mammalian embryogenesis. Nature 2019 (PMID 31086336)
Tissue: Extra-embryonic ectoderm
Condition: normal

Marker genes (3):
- Tfap2c (transcription factor AP-2, gamma): experiment (PMID 31086336)
- Gata2 (GATA binding protein 2): experiment (PMID 31086336)
- Elf5 (E74-like factor 5): experiment (PMID 31086336)
